Organism: Drosophila melanogaster
Source: Alliance of Genome Resources disease annotations
Evidence codes: IEA electronic annotation

Associated genes (1):
- AMPdeam (AMP deaminase): implicated via orthology, IEA based on AMPD2 (Hsa)

Disease: pontocerebellar hypoplasia type 9
A pontocerebellar hypoplasia that is characterized by progressive microcephaly, spasticity, seizure and brain atrophy, has material basis in autosomal recessive inheritance of mutation in the AMPD2 gene.
Identifier: DOID:0060278
Synonyms: PCH9
Parent terms: is a pontocerebellar hypoplasia
